Organism: Homo sapiens
Source: DSigDB
Evidence: PubChem bioassay activity

Targets (2):
- AHR (aryl hydrocarbon receptor): Potency 21.1317 uM; AhR Potency (uM) 26.6032 uM
- CYP2D6 (cytochrome P450 family 2 subfamily D member 6 (gene/pseudogene)): Potency 1.2589 uM

Compound: pridinol
